Gene set: Reye syndrome
Species: Homo sapiens
Database: Enrichr library Jensen DISEASES
Set type: genes associated with a disease
Resource: http://diseases.jensenlab.org/

Genes (10):
ACAD9 ACADL ACADM ALDOB DLST ETFDH HADHA HMGCL OTC SLC22A5
